NONHSAG050474
Homo sapiens, miEAA, NPInter mature

microRNAs (17):
hsa-miR-106a-3p, hsa-miR-106b-3p, hsa-miR-20b-3p, hsa-miR-302a-3p, hsa-miR-302b-3p, hsa-miR-302d-3p, hsa-miR-302e, hsa-miR-372-3p, hsa-miR-373-3p, hsa-miR-519d-3p, hsa-miR-520a-5p, hsa-miR-520b-3p, hsa-miR-520c-3p, hsa-miR-520d-5p, hsa-miR-520e-3p, hsa-miR-526b-3p, hsa-miR-93-3p
